Organism: Dictyostelium discoideum
Source: Gene Ontology annotations
Aspect: cellular component
Evidence codes: IBA biological aspect of ancestor; IEA electronic annotation; ISS sequence or structural similarity

Genes annotated directly (4):
- DDB_G0269778 (cell differentiation family, Rcd1-like protein): part of, IEA; ISS
- DDB_G0279005 (hypothetical protein): part of, IEA; IBA
- DDB_G0281363 (hypothetical protein): part of, IEA; IBA
- DDB_G0275005 (RING zinc finger-containing protein): part of, IEA; IBA

Genes annotated directly: part of, IEA (4):
DDB_G0275289 DDB_G0284217 DDB_G0285269 DG1040

Further genes annotated to more specific terms (3):
- DDB_G0272056 (NOT2/NOT3/NOT5 family protein)
- DDB_G0284577 (NOT2/NOT3/NOT5 family protein)
- DDB_G0289461 (endonuclease/exonuclease/phosphatase domain-containing protein)

GO term: CCR4-NOT complex
The Ccr4-Not complex is an eukaryotically conserved deadenylase that can initiate cytoplasmic mRNA decay, and reduce translation by releasing poly(A)-binding protein (Pab1/PABPC1). Ccr4-Not contains seven core subunits, including two poly(A)-specific exonucleases, Ccr4/CNOT6/CNOT6L and Caf1/Pop2/CNOT7/CNOT8.
Identifier: GO:0030014
Parent terms: is a intracellular protein-containing complex
Child terms with annotated genes: CCR4-NOT core complex (9)
